Cerebral artery atherosclerosis
Homo sapiens, DisGeNET, all sources

UMLS: C4024924
Class: Disease or Syndrome

Score 0.1 to 0.3 (6):
APOB, LDLR, LDLRAP1, ABCG5, ABCG8, PCSK9
